# spermatocyte

Organism: Mus musculus
Source: TISSUES (Jensen lab), knowledge channel; confidence from 1 to 5
Aspect: BrendaTissueOBO

A cell giving rise to sperm cells; especially: a cell that is derived from a spermatogonium and ultimately gives rise to four haploid spermatids.

Genes annotated directly (3):
- Recql (RecQ protein-like): confidence 4, UniProtKB-RC
- Ccnh (cyclin H): confidence 4, UniProtKB-RC
- Zfr (zinc finger RNA binding protein): confidence 4, UniProtKB-RC

Identifier: BTO:0001275
Parent terms: is a germ cell; part of semen
